iodide peroxidase activity
Xenopus tropicalis, Gene Ontology annotations

Catalysis of the reactions: (1) 2 iodide + H2O2 + 2 H+ = diiodine + 2 H2O; (2) [thyroglobulin]-L-tyrosine + iodide + H2O2 + H+ = [thyroglobulin]-3-iodo-L-tyrosine + 2 H2O; (3) [thyroglobulin]-3-iodo-L-tyrosine + iodide + H2O2 + H+ = [thyroglobulin]-3,5-diiodo-L-tyrosine + 2 H2O; (4) 2 [thyroglobulin]-3,5-diiodo-L-tyrosine + H2O2 = [thyroglobulin]-L-thyroxine + [thyroglobulin]-dehydroalanine + 2 H2O; (5) [thyroglobulin]-3-iodo-L-tyrosine + [thyroglobulin]-3,5-diiodo-L-tyrosine + H2O2 = [thyroglobulin]-3,3',5-triiodo-L-thyronine + [thyroglobulin]-dehydroalanine + 2 H2O.

Identifier: GO:0004447
Parent terms: is a haloperoxidase activity
Aspect: molecular function
Evidence codes: IEA electronic annotation

Genes annotated directly (1):
- tpo (thyroid peroxidase): enables, IEA
